GO term: regulation of fat cell differentiation
Species: Macaca mulatta
Database: Gene Ontology annotations
Description: Any process that modulates the frequency, rate or extent of adipocyte differentiation.
Identifier: GO:0045598
Synonyms: regulation of adipocyte cell differentiation; regulation of adipocyte differentiation
Parent terms: is a regulation of cell differentiation
Regulates: regulates fat cell differentiation
Child terms with annotated genes: negative regulation of fat cell differentiation (29); positive regulation of fat cell differentiation (34); regulation of brown fat cell differentiation (19)
Aspect: biological process
Evidence codes: IEA electronic annotation

Genes annotated directly: involved in, IEA (5):
ALOX5 DLK2 GNB3 GPS2 NR1D1

Further genes annotated to more specific terms (64):
AAMDC, ADIPOQ, AKT1, APPBP2, ASXL2, BMP2, BMP7, CBX4, CCDC85B, CCN4, CDS1, CEBPB, CREB1, E2F1, ENPP1, FERMT2, FFAR4, FLCN, FNDC5, FTO, GPER1, HNRNPU, LEP, LMO3, LPL,
LRP3, LRP5, MEDAG, METRNL, NAPEPLD, NOCT, PTGR3, PTGS2, RARRES2, RORA, RREB1, SH3PXD2B, SIRT1, SIRT2, SIX1, SLC7A10, SMAD3, SOX13, SULT1E1, SYAP1, TGFB1, TMEM64, TRIB2, TRIB3, TRIO,
TRPV4, VSTM2A, WDFY2, WNT10B, WNT5A, WWTR1, YAP1, ZBTB16, ZBTB7B, ZC3H12A, ZFP36, ZFP36L1, ZFP36L2, ZFPM2
